Organism: Candida dubliniensis CD36
Source: Gene Ontology annotations
Aspect: biological process
Evidence codes: IEA electronic annotation

Genes annotated directly (2):
- HOG1 (mitogen-activated protein kinase): acts upstream of or within, IEA
- SSK2 (mitogen-activated protein kinase kinase kinase): acts upstream of or within, IEA

GO term: stress-activated MAPK cascade
A MAPK cascade that starts with the activation of a stress-activated MAP kinase cascade.
Identifier: GO:0051403
Synonyms: stress-activated MAPK signaling pathway; stress-activated MAPK signalling pathway; stress-activated MAPKKK cascade; stress-activated MAPKKK signaling pathway; stress-activated MAPKKK signalling pathway
Parent terms: is a MAPK cascade; is a stress-activated protein kinase signaling cascade
